Compound: CID 838877
Species: Homo sapiens
Database: DGIdb

Targets (4):
- IDH1 (isocitrate dehydrogenase (NADP(+)) 1): DTC
- KLF5 (KLF transcription factor 5): DTC
- RAB9A (RAB9A, member RAS oncogene family): DTC
- TP53 (tumor protein p53): DTC
